GO term: retrograde vesicle-mediated transport, Golgi to endoplasmic reticulum
Species: Dictyostelium discoideum
Database: Gene Ontology annotations
Description: The directed movement of substances from the Golgi back to the endoplasmic reticulum, mediated by vesicles bearing specific protein coats such as COPI or COG.
Identifier: GO:0006890
Synonyms: cis-Golgi to rough endoplasmic reticulum transport; cis-Golgi to rough endoplasmic reticulum vesicle-mediated transport; cis-Golgi to rough ER transport; cis-Golgi to rough ER vesicle-mediated transport; retrograde (Golgi to ER) transport; retrograde transport, Golgi to endoplasmic reticulum
Parent terms: is a Golgi vesicle transport
Aspect: biological process
Evidence codes: IBA biological aspect of ancestor; IEA electronic annotation

Genes annotated directly: involved in, IEA; IBA (9):
- copE (coatomer protein complex epsilon subunit)
- copZ1 (clathrin adaptor complex, small chain family protein)
- DDB_G0268702 (hypothetical protein)
- DDB_G0269942 (hypothetical protein)
- DDB_G0270040 (hypothetical protein)
- DDB_G0293086 (hypothetical protein)
- sec20 (sec20 family protein)
- tmem115 (transmembrane protein)
- tstD

Genes annotated directly: involved in, IBA (13):
- atp9b (ATPase, class II, type 9B)
- copA (WD40 repeat-containing protein)
- copB2 (WD40 repeat-containing protein)
- copG (adaptin N-terminal domain-containing protein)
- DDB_G0277997 (hypothetical protein)
- DDB_G0280993 (DUF1692 family protein)
- DDB_G0281429 (hypothetical protein)
- DDB_G0286735 (hypothetical protein)
- DDB_G0286811 (hypothetical protein)
- ergic3 (endoplasmic reticulum-golgi intermediate compartment protein 3)
- rab6 (Rab GTPase)
- rer1 (hypothetical protein)
- scfd1 (Sec1-like family protein)
